Structure: posterior pretectal nucleus
Species: Mus musculus
Database: Alliance of Genome Resources curated wild-type expression
Identifier: EMAPA:37922
Parent terms: is a pretectal nucleus
Aspect: anatomical structure

Genes expressed here (1):
- Trerf1 (transcriptional regulating factor 1): (TS28, RNA in situ) PMID:12556907
